# SMARCAD1

Organism: Homo sapiens
Source: Harmonizome dataset Pathway Commons Protein-Protein Interactions
Set type: interacting protein
Association: protein-protein associations from low-throughput or high-throughput protein-protein interaction data
Measurement: association by data aggregation

SWI/SNF-related, matrix-associated actin-dependent regulator of chromatin, subfamily a, containing DEAD/H box 1. This gene encodes a member of the SNF subfamily of helicase proteins. The encoded protein plays a critical role in the restoration of heterochromatin organization and propagation of epigenetic patterns following DNA replication by mediating histone H3/H4 deacetylation. Mutations in this gene are associated with adermatoglyphia. Alternatively spliced transcript variants encoding multiple isoforms have been observed for this gene. [provided by RefSeq, Dec 2011] (NCBI Entrez Gene Database, 56916)

Genes (737):
BAZ1A, ECT2, ANXA11, CARD10, PABPC1, HLTF, SF3B4, SRRM2, MELK, KNL1, HSPA6, ARCN1, TUBA4A, EBNA1BP2, INTS13, ENAH, IPO9, DDX1, PSMC6, RPS25, RBM45, PPP1CA, TRUB1, RXRB, CCT7,
UBE2Q1, RALY, DYNC1H1, FERMT1, PAK4, GATAD2A, DNM2, RBM10, STAT3, ANAPC1, ZNF8, LRRC1, DDX46, SCAF8, NR2F6, TNFAIP2, CTTN, CNOT1, RAD21, ACTR1A, PPP2R1B, PRPF3, POLR1E, SSUH2, KIFBP,
CSTF3, CNOT10, EIF3E, GTF3C2, HIP1R, GTF3C1, SND1, POLR2E, DPF2, FUS, DHX15, NUF2, SNRPA1, XPO5, MAP2K7, TMPO, DOCK5, EIF4A3, SPEN, CSNK2A1, SNAPC4, RBM39, NELFB, DDX47, PSMC5,
SEC31B, TMOD3, SNRPE, XRCC6, CCNT1, EHD1, GNE, RPS13, ORC2, SRP54, ZNF566, HSPA5, SHOC2, USP24, HSPA12A, VPS36, PARP4, RBBP7, GEMIN6, SMARCE1, CHERP, STAG1, EIF5B, RPL23A, PPP2R1A,
ARHGEF1, SMCHD1, SEC23B, ARGLU1, PABPN1, RCOR1, CCT5, DOCK8, CDKN2AIP, EHD4, U2SURP, XRCC5, TUBG1, HNRNPA3, LUC7L2, RPS6KA4, LAS1L, GCN1, DDX39A, FEN1, EEFSEC, EIF2S2, RNF2, PDCD6IP, GTF2I,
VASP, SNRNP40, TCP1, GATAD2B, API5, RPL7A, INTS3, EWSR1, RIOK1, XRN2, TUBB, CHD8, NR2F2, NUP155, TSG101, CLP1, EIF2B4, MAD1L1, RANBP2, SCRIB, CKAP5, SUGT1, TUBB3, POLD1, KIF2C,
KTI12, MAP7, EXOC5, TRRAP, MYH9, PSMC4, AP1B1, DDX5, SF3B3, CUL1, BRD2, ORC3, SNX12, EIF3B, PURA, DDX42, POLR1C, PLRG1, TLN2, MARK2, EIF4G2, EXOSC6, APBB1IP, MTA2, SMARCA2,
FANCI, TUBB4B, UMPS, SHROOM3, SIN3A, FANCD2, HNRNPK, HDAC2, SF3B1, GTF3C3, TOP2A, COPB1, ERAL1, KMT2D, SF3A2, DDB1, MORF4L1, DNAJC13, RNF32-DT, GTPBP1, PARVB, TUBGCP3, CHD7, MYC, E2F6,
UBL4A, INTS6, NCOR2, MED16, ABCF1, HIC2, DCTN1, TARDBP, NIPBL, PCF11, PFKM, ITPK1, HELLS, CNOT3, ZC3H18, ZNF829, UBA5, EHMT1, ARFIP1, USO1, BRD4, DDX23, RBBP4, CSE1L, RPS3,
HSPD1, SMARCD1, RIF1, HUWE1, PICALM, RAB3GAP2, DNM1L, KPNA2, CWC15, DMAP1, COPA, MED12, KIF11, ZNF460, TAF5L, ZNF638, UBE2N, FUBP3, VPS51, SQSTM1, DRG1, PRKAG1, SF3B2, DDX39B, RAD50,
TBL1XR1, POLE, SF3A1, COPG1, OXSR1, SMARCA5, SRSF11, RBBP5, HSP90AA1, CLINT1, RPL13, LMNB1, SMC3, ERCC6L, GTPBP4, TRMT1L, ARAP1, KDM1A, CDK3, PCBP2, HTATSF1, THOC1, ILK, HSPA8, MSH6,
SCYL2, PKP3, PCNA, EIF3H, ACTB, GNA14, STAG2, SEC23A, GULP1, RACGAP1, HNRNPA2B1, BABAM1, TUBB1, EXOC2, ETF1, KIF21A, ATM, BEND3, RUVBL2, AFG2A, EIF3I, INTS1, NUCLEOLIN, YEATS4, PRPF6,
LMO7, BZW1, PSMD11, SRP72, TRAP1, GTF3C5, EIF4A2, DDX19A, TPX2, SF3A3, RPL12, CAND1, INTS12, TRIP12, CNOT12, DDX21, SART1, CPSF1, RBM7, DEPDC7, AURKA, BCLAF1, IK, SNRPD1, CDC16,
AQR, RAE1, ARF5, SMARCB1, CDK9, CCNB1, RPLP0, SNRNP70, BUB3, EIF3G, SETX, THOC2, DNAJA2, RUVBL1, PAK1, SENP3, FAF1, RFX5, CHD3, AKAP8, PTBP3, TUBA1C, TTK, PCNT, PRPF8,
HSP90AB1, G3BP2, COPS6, SMN2, EDC4, COPG2, TAOK1, PRKDC, CHD4, EHMT2, NUP107, TUBGCP4, HAUS7, BRIX1, PSMD1, NUDT21, MSH3, NFIC, TRIP13, HNRNPD, FASN, RBM17, MAP2K3, VRK1, CHD1L,
SHC1, SRSF7, SUPV3L1, CCT4, ARF4, LRRC47, TUBA3E, GMPS, ARFGEF2, IPO5, POLR3E, VPS33B, GNB3, VPS33A, RNF130, EPB41L3, NCAPG, DHX8, MAGED2, PUM1, PRP4K, GOLGB1, BLM, ANXA7, PSMD2,
MYO15B, NACC1, SEPTIN9, MBD3, IPO7, HIRA, ABCF3, SMC1A, SREK1, TOX4, CDC5L, AP3B1, ARHGEF2, AURKB, PELO, DIAPH3, SMC2, THAP1, ATRX, ZNF326, HDAC1, ADNP, NONO, ZC3HC1, DDX41,
NR2C2, MYBBP1A, BRD7, CCT2, WDR33, GSPT1, EEF1A1, CAPG, DIAPH1, ZNF689, HNRNPAB, KIF27, PTBP1, SMC4, TANC2, ETV6, PHGDH, PDLIM7, CTNND1, EXOSC10, PPFIA1, ZNF235, RFC3, HNRNPH1, PARVA,
RNF17, ERCC1, U2AF2, ARID1A, GTF3C4, PIK3R4, PSMC1, MAGEE2, DDX6, INTS8, XPO6, DTYMK, NPM1, NOLC1, SRSF4, NIBAN2, EIF2D, NCOR1, LENG9, BCL7C, PLK1, PPM1D, SEPTIN7, RPS18, KIF4A,
MACF1, SNRNP200, THRAP3, SNRPD3, PRPF19, KHDRBS1, YLPM1, HNRNPM, DDX17, MTA3, UCHL5, PNN, DCTN2, SPTAN1, FUBP1, MLH1, FHOD1, YTHDC2, L3MBTL2, DSP, PSMD12, WRNIP1, UPF1, CCT8, TUBGCP2,
SRSF1, PAXIP1, VIM, SUMO1, KPNB1, RFC2, KANSL1, NUMA1, CCT6A, NUP93, TRIM28, USP10, IQGAP1, TWF1, MRE11, ACTR2, GPS2, TNPO1, UBN1, WIZ, PCBP1, CPNE3, UBC, AHNAK, ACTL6A,
RPL4, POLR2A, TIAL1, HNRNPA0, KIF13A, SNW1, STK24, SRP68, DOCK2, GSDME, RPS19, MSH2, EPS8L2, PRCC, TRIM21, RPL24, LRWD1, DDX19B, SMARCD2, MAP2K2, ZBTB7C, MED4, BRD8, ELF2, RPL31,
RANGAP1, ARID2, SNRPB2, ZNF24, CPSF4, SRP19, ELP1, SEC24C, BTAF1, RING1, EFTUD2, HSP90B1, HBS1L, SEH1L, PSMD3, BUB1B, YY1, HSPB1, PELP1, AFG2B, SRSF6, EXOC4, UPF2, GAPDH, PWP1,
EXOC1, ANAPC5, MAP2K4, SFI1, PUM2, TAF9, DOCK1, RPS14, CAPZA1, NBN, METTL13, EPPK1, UBE2M, CDC23, NF1, RTCB, RPL19, PTBP2, EIF4A1, CPSF3, NELFCD, PSMD13, PBRM1, SMARCC2, NUP37,
NCAPD2, RBM14, USP39, YBX3, CSK, ANLN, SUPT16H, NRG1, KPNA1, PKN2, SMARCC1, PSMC3, RPL3, SRSF3, PSMC2, MATR3, SNX2, POLR3D, ANAPC2, EIF3L, DYNC1LI2, EXOC7, SYMPK, RFX1, DDX3X,
TPR, MED12L, RFC4, USP7, RAVER1, BID, DHX9, SNRPA, ACIN1, ELAVL1, CDC73, HNRNPR, CLASP1, NCAPH, HNRNPU, MDN1, MLKL, TUFM, RPL8, HNRNPA1, PSTPIP2, BZW2, DNAJA1, ILF2, HNRNPL,
MTREX, CPSF7, ZNF649, PRPF40A, NUDC, NFKB2, WAPL, RAD18, NSUN5, PARP1, SPTBN1, RBAK, ANAPC7, DIDO1, CHEK1, RBM4, EXOC3, COPS5, TLN1, RBMX, BUB1, WDR5, RFC5, PLEC, ATR,
RPL36, SMARCA4, SFPQ, CDC20, ZNF324, CDK1, OLA1, YWHAE, UBE2S, SSRP1, CDC27, ROCK2, EIF2S1, UNC45A, EIF2S3, SUMO2, CPSF2, SRRM1, NDC80, HNRNPC, CBX3, DYNC1LI1, CTNNA1, HNRNPF, PUF60,
RPS6KB2, NUP153, POGZ, NSF, GEMIN4, TAF15, PFKP, SRSF2, STAB1, LRRC40, FYTTD1, MPP2, CDK12, MVP, FIP1L1, U2AF1, COPS3, SNUPN, COPB2, LIMS1, RPL22, TAF12, HDLBP, LMNA, NAT10,
ILF3, MORF4L2, GNAS, BCAS2, CCT3, USP48, ZNF302, WDR18, RBM15, SRSF5, LDLRAP1, SYNCRIP

Link: http://www.ncbi.nlm.nih.gov/gene/56916
